Organism: Drosophila melanogaster
Source: Gene Ontology annotations
Aspect: molecular function
Evidence codes: IDA direct assay; IEA electronic annotation; ISS sequence or structural similarity

Genes annotated directly (7):
- Ptp52F: enables, IDA (has input TER94) PMID:24550005
- Ptp10D: enables, IDA PMID:12014990; IDA PMID:7961789
- Ptp69D: enables, IDA PMID:2554325; IEA
- Ptp4E: enables, IDA PMID:8226938
- Lar (Leukocyte-antigen-related-like): enables, IDA PMID:2554325
- Ptp99A: enables, ISS PMID:1657401
- CG42327 (uncharacterized protein): enables, ISS

GO term: transmembrane receptor protein tyrosine phosphatase activity
Combining with a signal and transmitting the signal from one side of the membrane to the other to initiate a change in cell activity by catalysis of the reaction: protein tyrosine phosphate + H2O = protein tyrosine + phosphate.
Identifier: GO:0005001
Parent terms: is a protein tyrosine phosphatase activity; is a transmembrane receptor protein phosphatase activity
